microRNA set: AGPAT2
Species: Homo sapiens
Database: miEAA, NPInter mature

microRNAs (1):
hsa-miR-744-3p
